Compound: propafenone
Species: Homo sapiens
Database: DSigDB
Evidence: PubChem bioassay activity

Targets (3):
- DRD1 (dopamine receptor D1): Potency 10.0 uM
- MTOR (mechanistic target of rapamycin kinase): Potency 16.4816 uM
- TDP1 (tyrosyl-DNA phosphodiesterase 1): Potency 4.5981 uM; Potency 9.1745 uM; Potency 11.8856 uM; Potency 14.9631 uM
